Organism: Mus musculus
Source: MSigDB 2026.2.Mm, GO biological process

Members (7):
Eif2s1 Spop Hdac1 Capn10 Isl1 Hdac3 Ager

Set: GOBP_POSITIVE_REGULATION_OF_TYPE_B_PANCREATIC_CELL_APOPTOTIC_PROCESS
positive regulation of type B pancreatic cell apoptotic process
Exact source: GO:2000676
